Lbx1 (ladybird homeobox 1)
Mus musculus, RegNetwork

Targets (2):
- Tle1 (transducin-like enhancer of split 1)
- Skor1 (SKI family transcriptional corepressor 1)
